microRNA set: NONMMUG040753
Species: Mus musculus
Database: miEAA, NPInter mature

microRNAs (9):
mmu-miR-130b-3p, mmu-miR-325-3p, mmu-miR-351-5p, mmu-miR-5129-3p, mmu-miR-532-5p, mmu-miR-590-5p, mmu-miR-6339, mmu-miR-6382, mmu-miR-6386
